Factor: mau-2 (Maternal uncoordinated protein 2)
Species: Caenorhabditis elegans
Database: ChIP-Atlas target genes
Method: ChIP-seq peaks within 1 kb of the transcription start site, averaged over public experiments; at most 1,000 genes are listed

Genes ranked by mean peak score (408):
C55C3.8, frm-5.2, C26H9A.3, B0284.3, pcrg-1, E04F6.6, ins-13, ZK1248.17, H41C03.3, klp-6, trf-2, ckb-3, srh-246, mpk-2, egg-5, T13C5.6, C14F11.7, C04A11.5, Y57G11C.8, F39E9.14, Y80D4G.2, Y62E10A.3, Y57G11C.1130, D2096.7, sre-47,
Y8A9A.2, clec-9, Y71A12B.12, cfim-2, Y51B9A.5, clec-223, ZK816.3, D1046.2, Y62H9A.7, ugt-24, C49A9.6, F28H6.7, rgs-8.2, rgs-8.1, chst-1, C41C4.9, asp-19, T02E1.2, gcy-33, cpr-9, Y1A5A.1, C36E8.6, mpc-1, R07E5.11, Y61B8B.3,
ints-8, T27A3.8, col-181, T13G4.4, egas-1, smvt-1, snf-7, fbxa-75, cox-6A, dhs-8, sre-23, F55A11.6, srt-28, cye-1, C24B9.3, Y23H5B.3, K09C6.2, wrt-3, unc-58, C14B9.3, frm-7, F55C5.17, ppat-1, gst-27, gst-26,
egl-17, atgp-2, ZK1321.4, haf-9, cblc-1, ZK546.2, ZK546.19, M02F4.2, C04C11.25, tyr-5, sre-13, clc-23, ser-2, tba-7, str-52, srbc-20, ets-5, F14B6.3, ftn-1, wdr-83, K08E7.8, F33G12.3, pdl-1, fbxl-4, Y57G11C.22,
M04B2.7, Y105C5A.10, nas-10, R11.4, sdz-19, Y22D7AL.6, Y9C9A.8, inft-2, mma-1, cyn-3, Y75B12B.11, W09G10.9, W01D2.3, spe-15, Y43F4A.4, his-64, his-63, sec-15, C28G1.2, fmo-2, srx-125, str-172, F54C8.6, rfgp-1, snx-17,
srv-21, elk-2, K02C4.2, aqp-9, twk-48, his-6, his-5, his-39, his-56, his-55, his-46, his-45, B0035.21, clec-47, nfm-1, anmt-2, F53E4.1, ZK622.4, srx-115, fbxb-3, F42F12.14, F42F12.11, K05F1.6, F44E5.4, ZK1053.2,
spig-12, irld-1, Y54G2A.45, dos-1, rocf-1, pqn-71, his-18, his-17, frpr-13, C01C4.3, C53C11.4, W07G1.1, C11E4.8, his-50, his-49, his-28, his-27, K06C4.1, F57A10.2, F07B7.8, twk-13, nhr-255, col-54, nssp-50, sor-3,
his-66, his-65, his-58, his-57, his-47, ZK154.6, ZK154.5, K08D8.6, K08D8.1, fbxa-221, C04A2.15, slc-17.6, his-72, arrd-17, T12D8.5, twk-5, mrps-28, T05C7.7, Y81B9A.2, algn-7, lim-8, cka-2, T25E4.1, col-85, his-4,
his-3, Y4C6B.3, oac-12, nhr-247, F12D9.2, bed-1, Y73F8A.12, rga-2, col-185, F22G12.4, C35E7.9, C29F7.2, clec-126, clec-122, F47G3.3, spe-9, ins-37, his-54, his-53, his-52, his-51, his-22, his-21, his-20, his-19,
panl-2, hsp-16.49, hsp-16.11, lido-7, gst-18, gst-17, flp-23, C52G5.2, mom-1, lev-9, his-8, his-7, srd-44, pqn-79, pqn-76, Y55F3BR.6, Y105C5B.9, cyp-31A2, clec-175, clpr-4, clpr-3, rpn-8, mrps-6, fshr-1, gcy-28,
gcy-35, T04D3.5, T04D3.8, D2062.1, sre-44, faxc-2, C03F11.4, his-70, K09E9.1, gasr-8, nhr-141, ZK622.1, Y7A5A.24, twk-10, lipl-4, egrh-2, R05D7.3, spp-26, latd-1, hrpr-1, F56H6.2, F22B7.9, srh-269, age-1, cyb-2.1,
nhr-41, F08G2.8, F46A8.11, F21H12.3, T24A6.1, hsp-16.1, srz-32, gtnt-46, srj-38, obr-2, duo-3, T25D1.3, Y65A5A.1, tbx-32, ZK380.6, vha-13, cept-2, ZC412.5, ZC412.10, pho-4, M01G12.10, C16B8.3, tim-1, slc-9B.2, his-34,
his-33, his-30, his-29, hecw-1, Y75B8A.23, thum-1, F28F9.3, elmd-1, C16C8.10, stn-2, Y37D8A.8, F59C12.4, R03H10.4, nurf-1, eif-2Bgamma, col-52, F31B12.3, sri-17, T22F3.12, lin-42, txt-4, csp-2, wrb-1, egl-10, Y50D4A.6,
Y43D4A.5, W04G5.8, W04G5.16, R04E5.7, C06H5.14, hrg-6, C04B4.6, Y47H10A.4, tyr-3, try-3, hint-1, eel-1, best-9, Y18D10A.4, F21C3.7, F08G5.3, F35B3.3, wts-1, sri-40, srh-291, etfr-1, T20F10.2, clec-250, F30B5.11, his-48,
srx-68, mpz-3, sra-12, snu-23, pqn-90, math-46, grl-26, fkb-1, fbxa-36, H20E11.3, cpz-1, Y17D7C.6, F49F1.7, his-60, his-59, F23B12.4, pqn-78, unc-82, nhr-76, cpt-2, Y73F8A.14, C08F8.9, hxk-3, flh-3, aat-3,
sri-16, srbc-83, clx-1, Y51H4A.25, srg-38, gst-10, upp-1, unc-50, ostf-4, gst-39, daf-19, R08C7.11, his-9, his-26, his-25, his-14, his-13, his-10, abu-5, B0303.7, C08F1.8, nprt-1, hmr-1, pck-2, Y60A3A.8,
larp-5, let-526, scpl-3, cht-4, W02D7.11, agns-1, lgg-2, ajm-1
